Sulphate transporter
Homo sapiens, Harmonizome dataset InterPro Predicted Protein Domain Annotations

Link: https://www.ebi.ac.uk/interpro/entry/IPR011547
Set type: protein domain
Association: protein-protein domain associations by sequence similarity to domain signatures
Measurement: association by computational motif search

Genes (11):
SLC26A1, SLC26A10P, SLC26A11, SLC26A2, SLC26A3, SLC26A4, SLC26A5, SLC26A6, SLC26A7, SLC26A8, SLC26A9
